Transcription factor: POU5F1B (POU class 5 homeobox 1B)
Species: Homo sapiens
Database: ChEA3 tissue library, liver
Content: genes co-expressed with the factor in samples of this tissue

Co-expressed genes (300):
C1orf167, RP11-307A17.2, TLL2, MRPS17P1, ATP1A4, ZIM3, RP11-648O15.1, AP006285.1, AP006285.2, AC009967.3, TERB1, NOS2P3, DRAXIN, AC010886.2, ZNF556, ZNF99, P2RX5-TAX1BP3, TSLIG3C, MORN3, NANOG, AL354828.2, ZNF713, ZNF665, RP11-889L3.4, RP5-961K14.2,
ZNF554, AL928654.7, AC073065.3, OR7D2, ELOCP33, MYT1L, PABIR3, ANKRD62, ZNF716, ZNF382, CTD-2521M24.4, DEGS2, ZNF101, RPS6KA5, RP11-575C1.1, SFR1, YWHAQP5, GTF2IP11, ZNF169, RP11-229P13.2, TECRP1, RP11-415K20.1, LRRC57, NPM1P6, C2orf81,
HMGN2P17, TMEM236, IZUMO2, SLC24A4, CMB9-22P13.1, PCBD2, MYH13, CTC-539A10.7, RP11-124D2.7, RP13-198D9.4, CIMIP5, CTB-167G5.6, RBM22P2, CFAP97D1, RP11-208P4.1, CACYBPP2, PSPN, UQCRHL, REG4, HES2, LPAR5, AL354828.1, DFFB, ZNF347, DISP2,
PLA2G2C, AL353898.1, LAIR2, CHST6, KIR3DX1, TSPAN10, KCNA7, ZC3H12D, TFF1, HAP1, TCF23, AC016142.1, AC104981.1, AL133335.1, CYP4F8, RP11-586D19.1, CRIP1, MLANA, HSPD1P6, TMEM253, CLNK, RP1L1, PDZD7, CRLF3, RP11-183G22.1,
RP11-400K9.1, RNF222, NACA4P, HMGB1P39, ZNF793, NPFFR1, WDR73, DGKB, RP11-778D9.4, INGX, LCTL, IZUMO1, POLR3K, DKK4, CTB-159G17.3, RP11-339B9.1, ZNF257, ZBTB8B, SAG, LRRC36, AC074019.2, NUDT19, SIDT1, TBC1D21, TRMT10B,
RPL29P7, BCL2L15, PRUNE1P1, AC110926.4, ZNF726, AC010287.1, ZNF766, ZNF829, SLC52A1, MTND4P30, GAPDHP61, RPS6P25, ZNF492, CTB-134H23.3, RPS6P20, HSP90AB7P, S100A4, AC073551.1, AC111200.2, IGHVII-20-3, SLC36A3, CHST12, DUSP28, RPL37P15, TLDC2,
CTB-102L5.4, SLC35E3, RP11-809N15.3, ZNF506, PLEKHD1, PSAPL1, NOTO, ZNF791, C9orf85, RPL23AP84, METTL2B, MYO1A, RASA4DP, IGHVII-30-43, TMEM239, GAPDHP64, GAPDHP2, RNF135, MTFMT, ZNF157, ZBTB25, TMEM68, ZNF283, CACNG8, ABITRAM,
MGC2752, C19orf33, ZNF321P, ZNF595, SLC25A5P1, RPL13P2, GDF9, ZBTB3, DOCK8-AS1, C3orf49, KLK1, AL049794.1, SLC36A2, EEF1B2P4, FTH1P4, CTC-543D15.1, ATP8B3, CTB-33G10.1, AC069542.1, HINFP, PABPC1P3, UBA52P6, ACTL8, MCF2L2, ATG10,
GAPDHP40, BCAS4, NME7, ZNF843, RP11-306I1.1, CTRC, RPL23AP24, RP11-2I17.1, PSME2P2, LRRD1, NOS1, CCDC122, DMC1, TECR, ACOT11, ADCY2, CALML4, TOGARAM2, ZNF394, ZBTB8A, AGR3, C8orf34, ALDOAP2, RP11-372E1.1, BTNL8,
RPS2P4, CCK, RP11-57C13.5, RP5-1000K24.2, CIROZ, WDR93, CRX, RP11-74M13.4, RP11-510I6.2, RP11-122G18.7, PRND, FDPSP5, NACA3P, PCDH11X, RP11-234B24.6, RP11-617J18.1, MTCO1P14, LRRC74B, ATP5F1B, MTRFR, ACTBP9, ARHGEF39, EYS, PCSK7, MSL3B,
GAPDHP72, ZNF8, ZDHHC24, RPSAP18, SPINK4, AC019109.1, POTEKP, DLEU1, CENPL, TNFRSF9, POLR2J4, CHRNB4, OLA1P2, AC016712.1, BIN3, AL360294.1, CEP76, CCT6P2, FTLP10, RP5-859M6.1, RPL7P41, ALG1L1P, E2F3P2, RP11-44D5.1, LY6D,
CD58, HELB, LBHD1, BANF1P3, CFAP107, ORC4, ZNF669, LGALS4, TSPAN8, ANKRD19P, KRTAP9-6, CFAP251, EEF1A1P22, SNAPIN, RP11-570L14.1, TMEM213, SMIM31, UQCRFS1P1, ACTBP1, FAM124A, WDR31, ERN2, DUSP18, RP4-701O16.5, SLC17A7
